# Helicobacter-Associated Gastritis

Organism: Homo sapiens
Source: Harmonizome dataset DisGeNET Gene-Disease Associations
Set type: disease
Association: gene-disease associations curated from genetic association studies
Measurement: genetic association by data aggregation from genome-wide association and other genetic association studies

Genes (30):
- AREG (amphiregulin)
- CAV1 (caveolin 1)
- CCKBR (cholecystokinin B receptor)
- CCL20 (C-C motif chemokine ligand 20)
- CCR6 (C-C motif chemokine receptor 6)
- CCR7 (C-C motif chemokine receptor 7)
- CTSK (cathepsin K)
- CTSZ (cathepsin Z)
- CXCL10 (C-X-C motif chemokine ligand 10)
- CXCL8 (C-X-C motif chemokine ligand 8)
- F2R (coagulation factor II thrombin receptor)
- GAST (gastrin)
- GML (glycosylphosphatidylinositol anchored molecule like)
- HBEGF (heparin binding EGF like growth factor)
- IL15 (interleukin 15)
- IL17C (interleukin 17C)
- IRF5 (interferon regulatory factor 5)
- MDM2 (MDM2 proto-oncogene)
- MT-CO1 (mitochondrially encoded cytochrome c oxidase I)
- MUC1 (mucin 1, cell surface associated)
- MUC5AC (mucin 5AC, oligomeric mucus/gel-forming)
- MUC6 (mucin 6, oligomeric mucus/gel-forming (gene/pseudogene))
- PTGS1 (prostaglandin-endoperoxide synthase 1)
- SMOX (spermine oxidase)
- SRCIN1 (SRC kinase signaling inhibitor 1)
- TLR10 (toll like receptor 10)
- TLR4 (toll like receptor 4)
- TNF (tumor necrosis factor)
- TNFRSF1A (TNF receptor superfamily member 1A)
- TP53 (tumor protein p53)

Link: https://www.disgenet.org/browser/0/1/0/C0343378
